Organism: Candida albicans SC5314
Source: Gene Ontology annotations
Aspect: molecular function
Evidence codes: IBA biological aspect of ancestor

Genes annotated directly (1):
- HET1 (Het1p): enables, IBA

GO term: ceramide 1-phosphate transfer activity
Removes a ceramide 1-phosphate from a membrane or a monolayer lipid particle, transports it through the aqueous phase while protected in a hydrophobic pocket, and brings it to an acceptor membrane or lipid particle.
Identifier: GO:1902388
Synonyms: ceramide 1-phosphate carrier activity
Parent terms: is a phospholipid transfer activity; is a ceramide transfer activity
